Organism: Homo sapiens
Source: Enrichr library GO Molecular Function 2026
Set type: genes annotated to a Gene Ontology molecular function
Resource: http://www.geneontology.org/

Genes (23):
SLC9A5 SLC11A1 SLC9A2 SLC9B1 SLC9C2 SLC30A5 SLC30A2 SLC9A9 SLC9A3 SLC30A1 SLC9A8 SLC9A4 SLC9C1 SLC30A6 SLC17A7 SLC9A7 SLC9B2 SLC30A8 SLC9A1 SLC17A6 LETM1 GHITM SLC9A6

Gene list: Metal Cation:Proton Antiporter Activity (GO:0051139)
